# PMC11208996__F1

Organism: Homo sapiens
Source: Harmonizome dataset PFOCR Pathway Figure Associations 2024
Set type: pathway
Association: protein-pathway associations extracted from figures in published literature
Measurement: association by literature curation

Schematic graph illustrating the TGFB/Smad signaling pathway and its roles in the regulation of various biological processes during chronic kidney disease (Pathway Figure Optical Character Recognition, )

Genes (7):
- FOXP3 (forkhead box P3)
- LTB (lymphotoxin beta)
- SMAD2 (SMAD family member 2)
- SMAD3 (SMAD family member 3)
- SMAD4 (SMAD family member 4)
- SMAD7 (SMAD family member 7)
- TEC (tec protein tyrosine kinase)

Study: PMC11208996
Link: https://pfocr.wikipathways.org/figures/PMC11208996__F1.html
